Relations of Homo sapiens RWDD1 in curated interaction databases, through Pathway Commons

RWDD1 interacts with CD74 (IntAct/BioGRID) [PMID 30833792]; DNAJC1 (BioGRID) [PMID 33957083]; DNAJC2 (BioGRID) [PMID 33957083]; DRG1 (IntAct/BioGRID/HPRD) [PMID 16189514, 25416956, 26344197, 32296183, 33957083]; DRG2 (IntAct/BioGRID/HPRD) [PMID 15676025, 16189514, 22939629, 25416956, 26186194, 26344197 and 4 more]; EGFR (BioGRID) [PMID 28065597]; EP300 (BioGRID) [PMID 33742100]; HNF4A (BIND) [PMID 14988562]; HSPA14 (BioGRID) [PMID 33957083]; MAP3K14 (IntAct/BioGRID) [PMID 30833792]; NUDT18 (IntAct/BioGRID/HPRD) [PMID 16189514]; P2RY6 (IntAct/BioGRID) [PMID 30833792]; RAC3 (IntAct) [PMID 20195357]; XPO1 (BioGRID) [PMID 26673895].